somatostatin signaling pathway
Gallus gallus, Gene Ontology annotations

A G protein-coupled receptor signaling pathway initiated by somatostatin binding to a somatostatin receptor (SSTR), and ending with the regulation of a downstream cellular process, e.g. transcription.

Identifier: GO:0038170
Synonyms: somatostatin signalling pathway; somatostatin-activated somatostatin receptor signaling pathway; somatostatin-mediated signaling pathway; somatotrophin release inhibiting factor signaling pathway; SRIF signaling pathway; SST signaling pathway
Parent terms: is a hormone-mediated signaling pathway; is a somatostatin receptor signaling pathway
Aspect: biological process
Evidence codes: IEA electronic annotation

Genes annotated directly: involved in, IEA (5):
- SSTR1 (somatostatin receptor 1)
- SSTR2 (somatostatin receptor 2)
- SSTR3 (somatostatin receptor 3)
- SSTR4 (somatostatin receptor 4)
- SSTR5 (somatostatin receptor 5)
